# 3-methylbutanoyl-CoA dehydrogenase activity

Organism: Pseudomonas aeruginosa PAO1
Source: Gene Ontology annotations
Aspect: molecular function
Evidence codes: IBA biological aspect of ancestor; IDA direct assay; IEA electronic annotation; IMP mutant phenotype

Catalysis of the reaction: 3-methylbutanoyl-CoA + H+ + oxidized [electron-transfer flavoprotein] = 3-methyl-(2E)-butenoyl-CoA + reduced [electron-transfer flavoprotein].

Genes annotated directly (2):
- PA2355 (FMNH2-dependent monooxygenase): enables, IBA
- liuA (isovaleryl-CoA dehydrogenase): enables, IMP PMID:16517656; IDA PMID:18625020; IEA

Identifier: GO:0008470
Synonyms: isovaleryl-CoA dehydrogenase activity
Parent terms: is a short-chain fatty acyl-CoA dehydrogenase activity
